# activation of protein kinase A activity

Organism: Rattus norvegicus
Source: Gene Ontology annotations
Aspect: biological process
Evidence codes: IMP mutant phenotype

Any process that initiates the activity of the inactive enzyme protein kinase A.

Genes annotated directly (1):
- Adcy8 (adenylate cyclase 8): involved in, IMP PMID:25381556

Identifier: GO:0034199
Synonyms: protein kinase A activation
Parent terms: is a activation of protein kinase activity
